# Spastic Paraplegia, Hereditary

Organism: Homo sapiens
Source: Comparative Toxicogenomics Database

Marker or mechanism genes (4):
- CYP7B1 (cytochrome P450 family 7 subfamily B member 1): PMID 18252231, 19812052
- PQBP1 (polyglutamine binding protein 1): PMID 14634649
- TECPR2 (tectonin beta-propeller repeat containing 2): PMID 23176824
- PNPLA6 (patatin like domain 6, lysophospholipase): PMID 20382209

Identifier: MESH:D015419
